ASCC3
Homo sapiens, miEAA, NPInter mature

microRNAs (33):
- hsa-miR-219a-1-3p
- hsa-miR-563
- hsa-miR-98-5p
- hsa-miR-380-3p
- hsa-miR-136-3p
- hsa-miR-2053
- hsa-miR-509-3p
- hsa-miR-4320
- hsa-miR-190a-5p
- hsa-miR-1243
- hsa-miR-498-5p
- hsa-miR-429
- hsa-miR-190b-5p
- hsa-miR-200b-3p
- hsa-miR-103a-2-5p
- hsa-miR-432-3p
- hsa-miR-509-3-5p
- hsa-miR-16-1-3p
- hsa-miR-15a-3p
- hsa-miR-124-3p
- hsa-miR-1226-3p
- hsa-miR-3198
- hsa-miR-1193
- hsa-miR-154-3p
- hsa-miR-619-3p
- hsa-miR-200c-3p
- hsa-miR-4309
- hsa-miR-506-3p
- hsa-miR-425-5p
- hsa-miR-4252
- hsa-miR-382-3p
- hsa-miR-1184
- hsa-miR-4318
